Organism: Candida albicans SC5314
Source: Gene Ontology annotations
Aspect: molecular function
Evidence codes: IBA biological aspect of ancestor; IMP mutant phenotype; ISS sequence or structural similarity

Genes annotated directly (2):
- TERT (Tertp): enables, IMP PMID:12477797; ISS PMID:11483154; IBA
- EST3: contributes to, IMP PMID:19172753

Further genes annotated to more specific terms (1):
- CR_05370W_A

GO term: telomerase activity
Catalysis of the reaction: a 2'-deoxyribonucleoside 5'-triphosphate + DNA(n) = diphosphate + DNA(n+1) using an internal RNA template that encodes the telomeric repeat sequence.
Identifier: GO:0003720
Synonyms: telomerase RNA reverse transcriptase activity; telomerase, catalyst
Parent terms: is a RNA-directed DNA polymerase activity
Child terms with annotated genes: template for synthesis of G-rich strand of telomere DNA activity (1)
